Organism: Homo sapiens
Source: ChEA3 tissue library, skin
Content: genes co-expressed with the factor in samples of this tissue

Co-expressed genes (300):
FLJ42102, KCNA7, LILRA2, RP11-515E23.1, ATP1A4, CTRC, IL40, CFAP97D1, LRRD1, YWHAQP5, TMEM236, POLN, RSPH10B2, ADAM29, SLC30A2, ZNF969P, FBXO43, AC110926.4, BCL2L14, RP13-198D9.4, DNAJC22, CATSPERG, SMIM31, PDCD6IPP2, AP006285.1,
AP006285.2, FRRS1L, MRPS17P1, RP11-566K19.12, RP5-961K14.2, MAST1, AC016712.1, SLC28A2, RPS6P20, STRC, PSPN, RP11-229P13.2, MYT1L, STMND1, CYP3A43, BCL2L15, CTD-2521M24.4, TMEM213, RP11-586D19.1, OLA1P2, MKRN9P, RHBG, ABHD1, SEPTIN14, CD33,
CABP4, SVOP, SPIB, HCAR1, TRIM73, SLC26A8, CTC-543D15.1, KCTD19, RP11-288E14.2, KCNK3, NLRP12, FAM227A, MTND4P30, E2F3P2, SEC22B, GFI1B, AC063976.7, SLC22A9, SULT2A1, HMGB1P39, IAPP, MDS2, SLC14A2, AC005176.2, ZIM3,
RP11-809N15.3, CRX, CCDC62, LINC03042, HAMP, TCF23, PDZD7, LDHBP1, DMBT1L1, RP11-551L14.4, NR1I3, AC156455.2, CD22, ADGRD2, SLC52A1, ASB18, ADRA1A, TLR10, RP11-124D2.7, CYP17A1, CEACAM22P, HSCB, MEFV, AGXT, SLC7A14,
RP4-701O16.5, IYD, EPHA10, SLAMF6, ATP6V0D2, AL354828.1, FCAR, DFFB, CRTAM, TPTE2P2, CYP1A2, PDE4C, NPFFR1, AC111200.2, ZNF556, NIM1K, RP11-617J18.1, SIGLEC11, CIROZ, PTCHD1, SLC36A2, DIRAS2, RP11-270M14.1, RP11-58E21.1, ONECUT3,
RBM22P2, NCMAP, CCDC198, ACOXL, CFAP74, ACTG1P9, OTUD6A, GP2, C5AR2, AC009967.3, SLC13A5, TBXA2R, PTGES3L, SLC36A3, F2RL3, TERB1, NMUR1, SLC5A5, AGBL4, PRSS40A, TTC16, SWSAP1, ZNF835, SIGLEC8, ZDHHC8BP,
ZNF169, SCN3B, TMEM266, ZNF620, MINAR2, PRR27, PABIR3, CDC20B, RP11-570L14.1, LGSN, RP11-153I24.5, STKLD1, FAM153CP, ACSL6, UNGP1, FCRL2, ZNF385C, TMPRSS11BNL, FFAR4, CELA2A, RP11-208P4.1, PRR19, RSPH10B, ABCC6, NYAP2,
WNT9B, CATIP, DGKB, DACT3, AKR1D1, TRABD2A, PLEKHD1, AL354828.2, RP11-307A17.2, BEND2, OR51E2, RP11-77H9.1, RP11-169L17.3, RP11-339B9.1, MTCO1P25, DMBX1, VENTXP4, AGBL1, CLEC4C, CASP16P, ZNF674, SHH, ABCC13, IFT22, INGX,
IZUMO2, ZNF843, FRMPD3, HOGA1, MOBP, LYL1, NOS2P3, CTCFL, RP1L1, SCIMP, RP11-44F14.1, MSANTD1, PLA2G2C, CTC-539A10.7, ANKRD62, BNIP3P28, SPMIP5, SCN11A, ARL11, FOXL2NB, Z97634.3, RP11-804M7.1, ZNF382, SLC22A11, RP11-483G21.3,
GSTT4, GAPDHP72, KCNC2, GOLGA6L22, SAG, RP11-820K3.3, LRRC36, GABRG3, CTB-134H23.3, ZNF716, LPO, RP1-217P22.2, KIF6, AC105339.1, CCDC27, HSP90AB2P, AQP6, ZBTB8B, RP11-466F5.6, C1orf167, DNAAF6, ODCP, HSD17B13, EXD1, POU5F1B,
LRRC37A7P, AC010886.2, IFT25, VSIG1, TMEM145, ZRSR2, PANO1, TMEM191C, GRM6, USHBP1, AK9, PNLIPRP1, ARHGDIG, CD300LG, ERN2, RP11-310N16.1, KLF2P4, RP11-362F19.2, TMSB4XP4, MRLN, IZUMO1, BSND, MYCBPAP, LILRB1, TASL,
RP11-553P9.1, CLEC4M, ZNF713, CTD-2542C24.2, DHODH, CYP8B1, RP11-2I17.1, EEF1A1P8, DAND5, NAP1L6P, PMCHL2, MLXIPL, LRTM1, RP11-74M13.4, SH2D6, MISO1, CLNK, SAR1A, A1BG, CSTL1, TMEM78, SLC51A, RP11-624J6.2, PRMT8, CNBD2

Transcription factor: SIM2 (SIM bHLH transcription factor 2)
